Organism: Sus scrofa
Source: Gene Ontology annotations
Aspect: molecular function
Evidence codes: IEA electronic annotation; ISS sequence or structural similarity

Genes annotated directly (2):
- MBL1 (mannose binding lectin 1): enables, ISS
- COLEC11 (collectin subfamily member 11): enables, IEA

GO term: calcium-dependent carbohydrate binding
Binding to a carbohydrate in the presence of calcium.
Identifier: GO:0120153
Parent terms: is a carbohydrate binding
